atrial hypertrophic cardiomyopathy 30
Homo sapiens, Rat Genome Database disease ontology annotations

A familial hypertrophic cardiomyopathy characterized by atrial arrhythmias, including flutter and fibrillation, atrial structural abnormalities with hypertrophic cardiomyopathy and fibrosis, and hypertension and that has material basis in homozygous mutation in the CORIN gene on chromosome 4p12.

Identifier: DOID:0061403
Synonyms: CMH30; FAMILIAL HYPERTROPHIC CARDIOMYOPATHY 30, ATRIAL
Parent terms: is a autosomal recessive disease; is a familial hypertrophic cardiomyopathy
Evidence codes: IAGP association of genotype and phenotype

Genes annotated directly (1):
- CORIN (corin, serine peptidase): IAGP from ClinVar; IAGP from OMIM
